Phenotype: absent subcommissural organ
Species: Mus musculus
Database: Mouse Genome Informatics, Mammalian Phenotype annotations of single-gene genotypes
Description: absence of the circumventricular organ derived from ependymal cells that is located at the junction of the third ventricle and the cerebral aqueduct and which secretes somatostatin
Identifier: MP:0009717
Synonyms: absent SCO
Parent terms: is a abnormal subcommissural organ morphology

Genes whose perturbation gives this phenotype (1):
- Rfx4 (regulatory factor X, 4 (influences HLA class II expression)): Rfx4<Tg(Myh6-CYP2J2)Tr5Dcz>/Rfx4<+> PMID:12925582
